GDP-Man:Man(1)GlcNAc(2)-PP-Dol alpha-1,3-mannosyltransferase activity
Danio rerio, Gene Ontology annotations

Catalysis of the reaction: a beta-D-Man-(1->4)-beta-D-GlcNAc-(1->4)-alpha-D-GlcNAc-diphospho-di-trans,poly-cis-dolichol + GDP-alpha-D-mannose = an alpha-D-Man-(1->3)-beta-D-Man-(1->4)-beta-D-GlcNAc-(1->4)-alpha-D-GlcNAc-diphospho-di-trans,poly-cis-dolichol + GDP + H+.

Identifier: GO:0004378
Synonyms: GDP-D-mannose:D-Man-beta-(1->4)-D-GlcNAc-beta-(1->4)-D-GlcNAc-diphosphodolichol 3-alpha-mannosyltransferase activity
Parent terms: is a alpha-1,3-mannosyltransferase activity; is a GlcNAc(2)-PP-Dol mannosyltransferase activity
Aspect: molecular function
Evidence codes: IEA electronic annotation; ISS sequence or structural similarity

Genes annotated directly (1):
- alg2 (ALG2 alpha-1,3/1,6-mannosyltransferase): enables, IEA; ISS
